GO term: medium-chain fatty-acyl-CoA metabolic process
Species: Mus musculus
Database: Gene Ontology annotations
Description: The chemical reactions and pathways involving medium-chain fatty-acyl-CoAs, any derivative of coenzyme A in which the sulfhydryl group is in a thioester linkage with a long-chain fatty-acyl group. A medium-chain fatty acid has an aliphatic tail containing 6 to 12 carbons.
Identifier: GO:0036112
Synonyms: medium-chain fatty acyl CoA metabolic process; medium-chain fatty acyl-CoA metabolism
Parent terms: is a fatty-acyl-CoA metabolic process
Child terms with annotated genes: medium-chain fatty-acyl-CoA catabolic process (4)
Aspect: biological process
Evidence codes: IEA electronic annotation; ISO sequence orthology

Genes annotated directly (1):
- Hsd17b4 (hydroxysteroid (17-beta) dehydrogenase 4): involved in, IEA; ISO

Further genes annotated to more specific terms (4):
- Acot7 (acyl-CoA thioesterase 7)
- Nudt19 (nudix hydrolase 19)
- Nudt7 (nudix hydrolase 7)
- Nudt8 (nudix hydrolase 8)
